microRNA set: PHF20
Species: Homo sapiens
Database: miEAA, NPInter precursor

microRNAs (2):
hsa-mir-148a, hsa-mir-148b
